# PMC2952341__F1

Organism: Homo sapiens
Source: Harmonizome dataset PFOCR Pathway Figure Associations 2024
Set type: pathway
Association: protein-pathway associations extracted from figures in published literature
Measurement: association by literature curation

Alteration of Notch signaling in skeletal development and disease (Pathway Figure Optical Character Recognition, )

Genes (14):
- DLL4 (delta like canonical Notch ligand 4)
- HES1 (hes family bHLH transcription factor 1)
- RBPJ (recombination signal binding protein for immunoglobulin kappa J region)
- RRAS (RAS related)
- PSEN2 (presenilin 2)
- PSEN1 (presenilin 1)
- HEY1 (hes related family bHLH transcription factor with YRPW motif 1)
- DLL3 (delta like canonical Notch ligand 3)
- JAG1 (jagged canonical Notch ligand 1)
- DLK2 (delta like non-canonical Notch ligand 2)
- JAG2 (jagged canonical Notch ligand 2)
- DLL1 (delta like canonical Notch ligand 1)
- LEF1 (lymphoid enhancer binding factor 1)
- DLK1 (delta like non-canonical Notch ligand 1)

Study: PMC2952341
Link: https://pfocr.wikipathways.org/figures/PMC2952341__F1.html
